Gene set: Regulation of DNA replication
Species: Homo sapiens
Database: Harmonizome dataset Reactome Pathways 2014
Description: Any process that modulates the frequency, rate or extent of DNA replication. (Gene Ontology, GO_0006275)
Link: http://www.reactome.org/PathwayBrowser/#/R-HSA-69304
Set type: pathway

Genes (75):
- ORC2 (origin recognition complex subunit 2)
- PSMB9 (proteasome 20S subunit beta 9)
- MCM5 (minichromosome maintenance complex component 5)
- PSMD12 (proteasome 26S subunit, non-ATPase 12)
- MCM3 (minichromosome maintenance complex component 3)
- E2F3 (E2F transcription factor 3)
- CDKN1A (cyclin dependent kinase inhibitor 1A)
- PSMA8 (proteasome 20S subunit alpha 8)
- PSMD14 (proteasome 26S subunit, non-ATPase 14)
- UBA52 (ubiquitin A-52 residue ribosomal protein fusion product 1)
- MCM2 (minichromosome maintenance complex component 2)
- PSMB7 (proteasome 20S subunit beta 7)
- RPS27A (ribosomal protein S27a)
- PSMD3 (proteasome 26S subunit, non-ATPase 3)
- UBC (ubiquitin C)
- PSMA3 (proteasome 20S subunit alpha 3)
- E2F1 (E2F transcription factor 1)
- PSMD1 (proteasome 26S subunit, non-ATPase 1)
- PSMD8 (proteasome 26S subunit, non-ATPase 8)
- E2F2 (E2F transcription factor 2)
- PSMF1 (proteasome inhibitor subunit 1)
- GMNN (geminin DNA replication inhibitor)
- CCNA1 (cyclin A1)
- PSMC6 (proteasome 26S subunit, ATPase 6)
- PSME3 (proteasome activator subunit 3)
- ORC5 (origin recognition complex subunit 5)
- PSMD10 (proteasome 26S subunit, non-ATPase 10)
- PSMD5 (proteasome 26S subunit, non-ATPase 5)
- RB1 (RB transcriptional corepressor 1)
- PSME1 (proteasome activator subunit 1)
- PSMB8 (proteasome 20S subunit beta 8)
- PSMC1 (proteasome 26S subunit, ATPase 1)
- CDK2 (cyclin dependent kinase 2)
- PSMC2 (proteasome 26S subunit, ATPase 2)
- PSMA6 (proteasome 20S subunit alpha 6)
- PSMA5 (proteasome 20S subunit alpha 5)
- MCM7 (minichromosome maintenance complex component 7)
- PSME4 (proteasome activator subunit 4)
- PSMB11 (proteasome subunit beta 11)
- PSME2 (proteasome activator subunit 2)
- PSMA2 (proteasome 20S subunit alpha 2)
- UBB (ubiquitin B)
- PSMB10 (proteasome 20S subunit beta 10)
- ORC4 (origin recognition complex subunit 4)
- PSMD2 (proteasome 26S subunit ubiquitin receptor, non-ATPase 2)
- PSMA7 (proteasome 20S subunit alpha 7)
- CDKN1B (cyclin dependent kinase inhibitor 1B)
- PSMA1 (proteasome 20S subunit alpha 1)
- PSMD13 (proteasome 26S subunit, non-ATPase 13)
- PSMD7 (proteasome 26S subunit, non-ATPase 7)
- PSMC3 (proteasome 26S subunit, ATPase 3)
- PSMC5 (proteasome 26S subunit, ATPase 5)
- MCM4 (minichromosome maintenance complex component 4)
- ORC3 (origin recognition complex subunit 3)
- PSMD4 (proteasome 26S subunit ubiquitin receptor, non-ATPase 4)
- PSMD11 (proteasome 26S subunit, non-ATPase 11)
- PSMB5 (proteasome 20S subunit beta 5)
- ORC1 (origin recognition complex subunit 1)
- PSMD6 (proteasome 26S subunit, non-ATPase 6)
- PSMB1 (proteasome 20S subunit beta 1)
- FZR1 (fizzy and cell division cycle 20 related 1)
- PSMB2 (proteasome 20S subunit beta 2)
- CDC6 (cell division cycle 6)
- MCM8 (minichromosome maintenance 8 homologous recombination repair factor)
- MCM10 (minichromosome maintenance 10 replication initiation factor)
- PSMC4 (proteasome 26S subunit, ATPase 4)
- PSMB6 (proteasome 20S subunit beta 6)
- PSMD9 (proteasome 26S subunit, non-ATPase 9)
- PSMA4 (proteasome 20S subunit alpha 4)
- PSMB3 (proteasome 20S subunit beta 3)
- CDT1 (chromatin licensing and DNA replication factor 1)
- PSMB4 (proteasome 20S subunit beta 4)
- ORC6 (origin recognition complex subunit 6)
- MCM6 (minichromosome maintenance complex component 6)
- CCNA2 (cyclin A2)
